Organism: Homo sapiens
Source: BloodGen3 blood transcription modules
Method: co-expression across 16 blood transcriptome conditions

Genes (82):
- ADAM15 (ADAM metallopeptidase domain 15)
- ADCY2 (adenylate cyclase 2)
- AGPAT3 (1-acylglycerol-3-phosphate O-acyltransferase 3)
- AP2A1 (adaptor related protein complex 2 subunit alpha 1)
- AP4S1 (adaptor related protein complex 4 subunit sigma 1)
- ARL4A (ARF like GTPase 4A)
- ASIC3 (acid sensing ion channel subunit 3)
- BRD4 (bromodomain containing 4)
- CDC42EP1 (CDC42 effector protein 1)
- CLEC14A (C-type lectin domain containing 14A)
- CLIC2 (CLIC family member 2)
- CMTM3 (CKLF like MARVEL transmembrane domain containing 3)
- DMRTB1 (DMRT like family B with proline rich C-terminal 1)
- DPYSL5 (dihydropyrimidinase like 5)
- EPB41 (erythrocyte membrane protein band 4.1)
- EPHA8 (EPH receptor A8)
- ERO1B (endoplasmic reticulum oxidoreductase 1 beta)
- FARP2 (FERM, ARH/RhoGEF and pleckstrin domain protein 2)
- FAXDC2 (fatty acid hydroxylase domain containing 2)
- FGF23 (fibroblast growth factor 23)
- FIBCD1 (fibrinogen C domain containing 1)
- FITM1 (fat storage inducing transmembrane protein 1)
- FLCN (folliculin)
- FSD1 (fibronectin type III and SPRY domain containing 1)
- GCOM1 (GCOM1, MYZAP-POLR2M combined locus)
- HOXD3 (homeobox D3)
- ICAM4 (intercellular adhesion molecule 4 (Landsteiner-Wiener blood group))
- IRX1 (iroquois homeobox 1)
- KCMF1 (potassium channel modulatory factor 1)
- LARP4 (La ribonucleoprotein 4)
- LOC161527
- LOC285453
- LOC402066
- LOC642468
- LOC643272
- LOC647363
- LOC649604
- LOC653765
- HS.116870
- HS.137598
- HS.149244
- HS.242159
- HS.352818
- HS.423336
- HS.538990
- HS.543865
- HS.544069
- HS.545454
- HS.552431
- HS.557481
- HS.559564
- HS.564949
- HS.566514
- HS.578895
- HS.579013
- HS.579479
- HS.582701
- MBNL3 (muscleblind like splicing regulator 3)
- MEGF10 (multiple EGF like domains 10)
- NCAN (neurocan)
- NR1D1 (nuclear receptor subfamily 1 group D member 1)
- NRIP3 (nuclear receptor interacting protein 3)
- PHF2 (PHD finger protein 2)
- PTPA (protein phosphatase 2 phosphatase activator)
- RGR (retinal G protein coupled receptor)
- RHPN1 (rhophilin Rho GTPase binding protein 1)
- RNF187 (ring finger protein 187)
- ROPN1B (rhophilin associated tail protein 1B)
- SDSL (serine dehydratase like)
- SLC30A3 (solute carrier family 30 member 3)
- SLC35A2 (solute carrier family 35 member A2)
- SMPD4 (sphingomyelin phosphodiesterase 4)
- SNHG10 (small nucleolar RNA host gene 10)
- SRGAP2 (SLIT-ROBO Rho GTPase activating protein 2)
- SS18 (SS18 subunit of BAF chromatin remodeling complex)
- STEAP3 (STEAP3 metalloreductase)
- SUV39H2 (SUV39H2 histone lysine methyltransferase)
- TPRA1 (transmembrane protein adipocyte associated 1)
- TRIML1 (tripartite motif family like 1)
- WASHC2C (WASH complex subunit 2C)
- YIPF2 (Yip1 domain family member 2)
- ZBTB7B (zinc finger and BTB domain containing 7B)

Module: M16.19
Module aggregate: A18
